Organism: Canis lupus familiaris
Source: Gene Ontology annotations
Aspect: molecular function
Evidence codes: IEA electronic annotation; ISS sequence or structural similarity

Genes annotated directly (1):
- B3GALT4 (beta-1,3-galactosyltransferase 4): enables, IEA; ISS

GO term: ganglioside galactosyltransferase activity
Catalysis of the reaction: UDP-galactose + N-acetyl-D-galactosaminyl-(N-acetylneuraminyl)-D-galactosyl-1,4-beta-D-glucosyl-N-acylsphingosine = UDP + D-galactosyl-1,3-beta-N-acetyl-D-galactosaminyl-(N-acetylneuraminyl)-D-galactosyl-D-glucosyl-N-acylsphingosine.
Identifier: GO:0047915
Parent terms: is a UDP-galactosyltransferase activity
